Organism: Homo sapiens
Source: Enrichr library ClinVar 2025
Set type: genes associated with a disease
Resource: https://www.ncbi.nlm.nih.gov/clinvar/

Genes (130):
CWC27, COQ8B, MAPRE2, TOPORS, NR2E3, CRX, IMPG1, PRPH2, IMPG2, CC2D2A, IDH3B, TMEM216, PCDH15, RLBP1, SAMD11, RPE65, BBS4, TEAD3, PDE6A, ATP5ME, CNGA1, CA4, COL18A1, PRPF3, ARL6,
TULP1, FLVCR1, KIAA1549, RDH12, RNF7, CLN3, GUCY2D, ARHGEF18, NRL, FSCN2, LRAT, ALPK3, BBS1, AHI1, CDHR1, SLC24A1, ZFPM1, EYS, BBS10, IQCB1, AGBL5, PROM1, USH1C, ABCA4, RBP3,
PITPNM3, P3H2, REEP6, BBS12, MERTK, SPATA7, GLDC, TAC4, MED12, USH2A, RPGRIP1, ARL3, TTLL10, CNGB3, PHYH, IFT172, GUCA1ANB-GUCA1A, CDH23, SEMA4A, IFT140, CRB1, CFAP418, WDR19, PPT1, TFPT,
IDH3A, PRPF8, IFT43, RPGR, ARL2BP, PDE6B, PDE6G, CNNM4, RP1L1, ADGRV1, LCA5, CNGB1, DHX38, KLHL7, NUDT19, PRPF6, KIZ, PRPF4, ROM1, IMPDH1, BEST1, TTC8, OFD1, VPS13B, RP9,
AIPL1, NEK2, HGSNAT, BBS2, PRPF31, AHR, ALMS1, PCARE, ADGRA3, MPZ, MYO7A, RAX2, POMGNT1, PANK2, FAM161A, MFSD8, SNRNP200, RHOD, CFAP410, SLC7A14, GUCA1B, CLRN1, CYP4V2, CLCC1, DHDDS,
BBS7, CEP290, PRCD, CERKL, RGL4

Gene list: RETINITIS PIGMENTOSA
